Organism: Homo sapiens
Source: ChEA3 tissue library, colon
Content: genes co-expressed with the factor in samples of this tissue

Co-expressed genes (300):
LRIT3 KRTAP2-4 KIF18B GUCA1B FOXD4L4 TRHR TXNRD3 RP11-831F12.3 FOXD4 RP5-882O7.1 PPRC1 OR51AB1P RP11-11A9.1 FAM24A PLAC8L1 RP11-460N20.7 FOXD4L1 GTPBP3 KITLG RBMXL2 ELFN2 NKX2-8 AC026954.6 TMEM201 MAGEA2
KPNA2 ZNF142 DCAF1 SNAPC4 LRFN1 TP73 AC067940.1 UBE2O RP11-121C6.4 KHSRPP1 LHX2 ONECUT3 TECTA MSLNL RAC3 SLC10A4 PABIR2 NALF2 MAGEA3 SHISA8 RRP9 PLK1 RBM14 E2F3 AOC2
CCNF MCIDAS MYBBP1A TICRR RAD54L PDCD11 RP11-248C1.4 CDCA5 AKAP12 SPINDOC RECQL4 HSP90AB1 CTU2 TRIM28 RP11-144O23.8 RP11-255A11.4 FBXO41 GEMIN4 HS3ST1 RP11-9E13.4 PRMT5 NPW BOP1 ALYREF BP-2171C21.5
NACC1 CCDC137 GSTM3P1 LMNB2 DCBLD2 AC068134.10 KHSRP MCM5 RP11-537E18.1 EMC8 GPAT2 ARHGAP39 DNAAF3 PDP1 YBX1P5 RP11-530A18.1 MPP3 RP11-281P11.1 NUP188 RP3-461F17.1 NAF1 KRTAP2-5P TWNK CPNE7 RTN4RL1
GAL GRWD1 MKI67 MCMBP FRMD5 RP1-85D24.1 ATAD3B NOC2L PKMYT1 ACTR5 ESPL1 CDT1 POLR3G DHX34 WNT10B PA2G4 TONSL GNB3 WNT16 ABHD10 TERT RNPS1 OR51B4 OTX1 FOXD4L3
ARHGAP29 CDCA8 PNPLA5 HS6ST2 INCENP RRH CPA4 LRRC59 NME1 U2AF2 DEPDC1 RPRML NELFA IRX4 TCOF1 CTB-54O9.9 KLHL17 SLC19A1 RP11-252A24.8 EME1 TUBGCP3 POLR3H TEDC2 ARL14EPL POP1
DPH2 PES1 QSOX2 FANCA POMGNT2 DIRAS1 DHX37 PHRF1 ARHGAP11A MAGEB2 CDC20 CIP2A GTSE1 AIRIM NOP2 EXOSC9 TLX3 AACSP1 RASGEF1A SYTL3 SMN1 MCM10 RP5-1142J19.2 GCN1 QSER1
LTB4R2 THOP1 NTSR1 LLNLF-191C12.1 MTERF3 LMX1B CCDC86 AL138706.1 PUF60 ZIC2 NEPNP CBX2 DHX30 ERI1 NME1-NME2 CHAF1A CHERP PFAS RANGAP1 PAICS MINAR1 USP10 TSSK5P RAD23B MCTS2
VN1R42P MAGEB17 SKA3 GTSF1 ATAD3A SGTA SLC25A22 SLC16A8 BIRC5 VARS1 POLRMT CHD5 PPAN-P2RY11 UBE2S KCNK13 MTHFD1L AEN GCSH MEIOSIN PPAT PITX3 RCC1 SRSF2 EEF1A2 TYMS
SRSF1 LAPTM4B GABRQ LARGE2 AGPAT5 AC090945.1 TGM1 BYSL AP1S3 HBE1 TMEM221 SLC35F3 CILP2 SHCBP1 FBXL16 PAK6 RP11-243J16.8 KIFC1 RP11-110I1.5 KIF23 TACC3 SRRM1 EXO1 ITPRID2 NUCLEOLIN
PLEKHN1 PKN3 RP11-21I4.3 TSPAN5 STIP1 SACK1H NAT10 CAD SETD1A CTD-2587H24.4 RP11-326C3.16 NUP85 HOXC9 GTF3C4 PSMD12 RUMY4 ADM5 CDCA4 ANKRD40 FASN RP11-381E24.1 MARK2P9 KHDC1L WDR3 SMPD4
ANKRD61 MRTO4 WWC1 USP36 AGO2 TROAP AC114776.1 UNC13A NKX1-2 DDX11 SNRPCP1 PRR22 RP11-51F16.9 MT1XP1 TAF5 WDR75 QRFP LINC00328-2P UCN KRR1 KCNH3 KLK14 FOXK2 DDN NKX6-1

Transcription factor: FOXD4L6 (forkhead box D4 like 6)
